# B3GALNT2

Organism: Homo sapiens
Source: miEAA, NPInter mature

microRNAs (5):
- hsa-miR-641
- hsa-miR-181c-3p
- hsa-miR-181a-3p
- hsa-miR-181b-5p
- hsa-miR-181d-5p
